miR-101-3p.2 (seed UACAGUA)
Homo sapiens, TargetScanHuman 8.0

Members: hsa-miR-101-3p.2 GUACAGUACUGUGAUAACUGA

Method: default predictions from seed matches in 3' UTRs; a lower score predicts stronger repression

Cumulative weighted context++ score -0.4 or lower (31):
- ABHD17B (abhydrolase domain containing 17B, depalmitoylase)
- IGIP (IgA inducing protein)
- GCLC (glutamate-cysteine ligase catalytic subunit)
- CAMSAP2 (calmodulin regulated spectrin associated protein family member 2)
- NCKAP1 (NCK associated protein 1)
- THAP1 (THAP domain containing 1)
- TRAPPC8 (trafficking protein particle complex subunit 8)
- MYEF2 (myelin expression factor 2)
- QKI (QKI, KH domain containing RNA binding)
- ZNF800 (zinc finger protein 800)
- SNN (stannin)
- ELF5 (E74 like ETS transcription factor 5)
- STMN1 (stathmin 1)
- RASL11A (RAS like family 11 member A)
- AEBP2 (AE binding protein 2)
- ID4 (inhibitor of DNA binding 4)
- CAV2 (caveolin 2)
- H2AZ2 (H2A.Z variant histone 2)
- GNG12 (G protein subunit gamma 12)
- ATP1B1 (ATPase Na+/K+ transporting subunit beta 1)
- RGS17 (regulator of G protein signaling 17)
- PTHLH (parathyroid hormone like hormone)
- UBE2D1 (ubiquitin conjugating enzyme E2 D1)
- ZNF804A (zinc finger protein 804A)
- CREBZF (CREB/ATF bZIP transcription factor)
- UBE2V1 (ubiquitin conjugating enzyme E2 V1)
- UCK2 (uridine-cytidine kinase 2)
- HVCN1 (hydrogen voltage gated channel 1)
- PPTC7 (protein phosphatase targeting COQ7)
- NLK (nemo like kinase)
- STRN3 (striatin 3)

Score from -0.4 to -0.2 (191):
GPX8, TGIF2, BCLAF3, ZFP36L2, PEX7, GPR183, CDC42EP3, ERO1A, MOB4, TNFSF11, PEDS1-UBE2V1, C8orf44-SGK3, LRRTM2, NEUROD1, SGK3, NDRG3, GRM5, MITF, CNEP1R1, PTX3, ARID4B, TENT4B, HSPE1-MOB4, DACT3, ZBTB18,
RNF111, MTCL1, HNRNPA3, SMAD1, MEIS2, CAV3, RANBP9, PANK1, HOMER1, PPP3R1, MEX3C, MCL1, ETV1, TBC1D19, HNRNPH2, SST, RGMA, CXXC5, MBNL1, ARID2, HDGFL3, YLPM1, TNFRSF8, NDFIP1, APP,
CCNT2, SMIM21, VKORC1L1, PPP1CB, KIN, FRY, NAP1L1, CDYL, NUS1, NINL, EIF4G2, RASA1, NUP42, KPNA3, DIPK2A, AVPI1, TIGAR, MAPK6, BRPF1, ROBO2, SYNCRIP, ATP9B, PEX5, RNF125, MAP7D1,
PPIH, RCN2, FAM8A1, FAM222B, RIN2, NOVA1, TTK, EZH2, ATP5MC2, CAPZA2, PEDS1, FKBP7, TMEM106B, MTOR, PIP5K1B, FST, BMP10, TTN, TNKS2, MFSD6, AL162407.1, SRSF10, EMP2, DPY30, FBXO32,
RNF139, KIF2A, TRIM44, APOBEC4, CHAMP1, MRGBP, CCNG2, PCDH18, BZW1, FZD6, PGRMC2, GABRA1, TES, ZC2HC1A, ZNF24, TSPAN3, AMMECR1, HTRA3, SLC35A3, BICRA, SRP19, ST3GAL6, NYAP2, SELENOT, SGK1,
AP1G1, PHLDA1, MSX1, PBX3, METAP1, PROK2, MORC3, CEP55, ZNF654, NUP62CL, ABHD17C, FOXG1, PHF6, IDH2, JAM3, TFAP4, ARHGAP18, COX7C, CD81, ARPP21, INSIG2, IMPA1, ZNF367, SCN8A, ABTB2,
SLC20A2, NT5DC1, ANKRD50, AXIN2, SLC25A3, AP1S1, MARCKSL1, FLRT3, SKP1, MIGA1, ASPN, PAXBP1, TECTA, PTGES3, AC068987.1, E2F8, PTPRJ, PRDM12, MARK1, ANKS1A, ZMYM2, FAT4, MYCN, MYO1E, PURA,
NR2F2, PPP2R2A, IPO4, LSM14B, CRISPLD1, ARG2, REV1, LIMCH1, SNAP91, HNRNPAB, C19orf73, PAFAH1B1, PNRC1, PDE7A, ZC3H11A, BMAL2

Score weaker than -0.2, or not scored (913):
AAK1, ABCA1, ABCB11, ABCC5, ABHD2, ABI2, ACER3, ACSL4, ACSL6, ACVR1B, ACVR1C, ACVR2B, ADAM12, ADAM17, ADAMTS17, ADAMTS3, ADAMTS5, ADAMTSL3, ADCYAP1, ADGRL2, ADRB1, AFAP1, AFDN, AGAP1, AGFG1,
AGO3, AGO4, AGPAT3, AGPS, AJAP1, AKAP13, ALCAM, ALDH1A3, ANGPTL3, ANK3, ANKRD11, ANKRD12, ANKRD17, ANKRD28, ANKRD52, ANTXR2, AP3S1, APC, APLP2, APPBP2, ARAP2, ARF1, ARHGAP26, ARHGDIB, ARHGEF3,
ARID1A, ARID5B, ARL4C, ARRDC3, ARSJ, ASAP1, ASH1L, ATAD2B, ATF7IP, ATG4D, ATG7, ATP1B2, ATP2B1, ATP2B2, ATP2C1, ATP6V1A, ATP8A1, ATRX, ATXN1, ATXN1L, AUTS2, AZIN1, B3GALNT2, B3GAT2, BACH1,
BACH2, BANP, BAZ2B, BBC3, BBX, BCL11B, BCL2L11, BCL6, BCL9, BCL9L, BEAN1, BEGAIN, BICC1, BICD2, BLOC1S5, BMPR1A, BMPR1B, BNC2, BNIP2, BRSK2, BTAF1, BTBD3, BUB3, C1GALT1, C6orf62,
CACNB2, CACUL1, CADM1, CALML4, CAMK2D, CAMK2N1, CAND1, CAPN7, CASTOR2, CBFA2T2, CBX4, CCDC186, CCDC68, CCDC71L, CCDC85A, CDC14A, CDC73, CDH2, CDH20, CDH5, CDH8, CDK17, CDK6, CDK8, CDKN1A,
CDS2, CEBPA, CECR2, CELF2, CEP350, CFTR, CGGBP1, CHD6, CHIC2, CHODL, CHST11, CHSY1, CILK1, CLIC4, CMIP, CNKSR3, CNOT1, CNOT6L, CNOT7, CNTN3, CNTNAP5, COG3, COG5, COL10A1, COL12A1,
COL4A4, CPD, CPEB1, CPEB2, CPM, CREB1, CREBRF, CRK, CSNK1A1, CSNK1D, CSRNP2, CTBP1, CTBP2, CTDSPL, CTDSPL2, CTTNBP2, CUL3, CUL4B, CXXC4, CYP27C1, DAB2IP, DCAF10, DCAF7, DCBLD2, DCP2,
DDHD1, DDIT4, DDX6, DENND5B, DGCR2, DGKI, DICER1, DIDO1, DIP2B, DIP2C, DLC1, DLG5, DLGAP3, DMD, DMRTA1, DMXL2, DNAAF9, DNMT3A, DOCK3, DPP10, DPP8, DR1, DRP2, DST, DSTYK,
DUSP1, DUSP5, DYRK1A, DYRK2, EBF1, EBF2, ECE1, EDC3, EFNA5, EFNB2, EFNB3, EHMT1, EIF4E, EIF5, EIF5B, ELAVL2, ELFN2, ELN, ELOC, ELOVL5, ELP4, EMP1, EMSY, ENAH, ENPP6,
EPC2, EPHA5, EPHA7, EPN2, EPS8, ERBB4, ERLIN1, ERN1, ESCO1, ETFDH, ETS1, EVX2, FAM120A, FAM168A, FAM199X, FAM204A, FAM217B, FAM222A, FAM76B, FAT3, FAXC, FBN1, FBN2, FBXL3, FBXW11,
FBXW7, FEM1B, FEM1C, FGF2, FGF7, FHIP2A, FIGN, FILIP1L, FLI1, FLRT2, FMC1-LUC7L2, FMN2, FMR1, FN1, FNDC3A, FOS, FOXF1, FOXP1, FOXP2, FRS2, FRYL, FUBP1, FUBP3, FZD2, FZD4,
G3BP1, G3BP2, GAB1, GABBR2, GABRB2, GALNT1, GALNT3, GAN, GATA3, GCLM, GDE1, GDF10, GDI2, GET4, GFRA1, GID4, GJA1, GK5, GLI2, GLRX5, GNAI3, GOLGA1, GOLGA4, GOLGB1, GPCPD1,
GPR37, GPR50, GPR85, GPRASP3, GPSM2, GRAMD4, GREB1L, GRIA2, GRIK2, GRM1, GRSF1, GSK3B, GTF2E1, HAPLN1, HAPSTR1, HCN4, HDAC9, HEG1, HELZ, HEY2, HGF, HIPK2, HIPK3, HIVEP3, HMGCR,
HNF1B, HNRNPF, HNRNPK, HNRNPU, HSP90B1, HYCC2, IDE, IFFO2, IGF2R, IGFBP5, IKZF2, IKZF4, INA, INO80D, INTU, IPO7, IPO8, IQSEC1, IRF2BPL, ITCH, ITGA8, ITGB3BP, ITGB8, ITPRID2, ITSN1,
JAK2, JAKMIP2, JAKMIP3, JDP2, JPH1, KAT6A, KAT6B, KAT7, KATNIP, KBTBD2, KBTBD8, KCMF1, KCNA1, KCNAB3, KCNC4, KCND3, KCNH7, KCNK12, KCNN3, KCTD12, KDM3A, KDM3B, KDM6A, KDM6B, KHDRBS2,
KIAA1217, KIF11, KIT, KITLG, KLF12, KLF3, KLF6, KLF7, KLF9, KMT2E, KPNA2, KPNA6, KRT222, LANCL3, LARP1, LARP4B, LBR, LCOR, LDLRAD4, LHX1, LHX9, LIFR, LINC02898, LMO3, LMTK2,
LNPEP, LONRF3, LRATD1, LRCH2, LRP12, LRRC1, LRRN1, LUC7L2, LZIC, MAFK, MAGI1, MAGI2, MAGI3, MAML2, MAML3, MAP2K6, MAP3K2, MAP3K4, MAP3K8, MAP3K9, MAPK1, MAPK14, MAPK8, MARCHF3, MARCHF7,
MBD2, MBD5, MBNL2, MBOAT2, MBTD1, MBTPS2, MCF2L, MDGA2, MECP2, MED12L, MED13, MED14, MEF2A, MEF2D, MEGF9, MET, METTL14, MEX3B, MGAT4A, MGRN1, MIER1, MINAR1, MINDY2, MLEC, MMP15,
MON2, MORN4, MOSMO, MPHOSPH9, MRTFB, MSI1, MSI2, MTDH, MTMR12, MTMR2, MTSS2, MTX3, MYBL1, MYNN, MYO5B, MYO9B, NAA15, NAA25, NAA30, NACC1, NACC2, NANOS1, NAV3, NCAM2, NCOA2,
NDRG4, NECTIN3, NEK7, NETO2, NEXMIF, NFASC, NFIB, NHLRC2, NID2, NKRF, NOG, NOL4, NPAS3, NPNT, NPTX1, NR1D2, NR3C1, NR3C2, NR5A2, NR6A1, NREP, NRK, NRXN3, NSD1, NSD3,
NTNG1, NUDCD1, NUFIP2, NXPH1, OGFRL1, OSBPL1A, OSBPL9, OTUD3, OTUD4, PACSIN2, PAK5, PALM2AKAP2, PALS1, PANK3, PAPOLG, PAPPA2, PAQR5, PARD6B, PAX5, PAX8, PBRM1, PCCB, PCDH10, PCDH7, PCF11,
PCSK5, PDE4A, PDE4D, PDE9A, PDS5B, PELO, PHACTR2, PHF20L1, PHF3, PHTF2, PIEZO1, PIK3C2A, PIK3CB, PIKFYVE, PIM1, PIP4P2, PIP5K1C, PITPNB, PKN2, PKNOX1, PLCB1, PLCL1, PLEKHA3, PLEKHG1, PLEKHM3,
PLPPR5, PLXNC1, PMM2, POU2F1, POU3F1, POU6F2, PPARA, PPARGC1A, PPARGC1B, PPFIA1, PPFIA4, PPP1R12A, PPP1R16B, PPP1R9A, PPP2R2D, PPP2R5E, PPP3CA, PPP4R3B, PRDM16, PRELID3B, PRICKLE1, PRKAA1, PRKCE, PRKD3, PRLR,
PROSER1, PROX1, PRRC2C, PRRT4, PRRX1, PSD2, PSMB5, PTBP3, PTCH1, PTGS2, PTPN13, PTPN4, PTPN5, PTPN9, PTPRG, PUM2, PURB, PYGO1, QTMAN, R3HDM2, RAB11FIP1, RAB11FIP3, RAB11FIP4, RAB14, RAB1A,
RAB21, RAB39B, RAB3GAP2, RAB4A, RAB5A, RAI1, RALBP1, RALGPS1, RAP1A, RAP1B, RAP2B, RAP2C, RASAL2, RASD2, RASGRF1, RASL11B, RBBP7, RBL2, RBM24, RBM25, RBM27, RBM47, RCN1, REL, REV3L,
RFX3, RFX7, RGL1, RMND5A, RMND5B, RNF11, RNF38, RNF44, ROCK1, RORA, RP1-170O19.20, RP11-192H23.4, RP11-315D16.2, RPL36A-HNRNPH2, RPS6, RSBN1L, RSKR, RSPO2, RTN2, RUNX1, RUNX1T1, RUNX3, RXRB, RYR3, SALL1,
SAMTOR, SAP30L, SASH1, SATB1, SCAI, SCAMP1, SCN1A, SCN2A, SCRIB, SEC62, SEL1L, SELENOI, SEMA6A, SEMA6D, SESN3, SESTD1, SETD3, SETD5, SGMS2, SH2B3, SH3PXD2A, SHANK2, SHISA6, SIK2, SIM1,
SINHCAF, SIX3, SIX4, SLAIN2, SLC12A2, SLC19A2, SLC1A1, SLC23A2, SLC25A53, SLC35A2, SLC39A14, SLC44A1, SLC4A10, SLC4A4, SLC7A2, SLC8A1, SLITRK2, SLMAP, SMAP1, SMARCA1, SMARCA2, SMARCA4, SMARCA5, SMC3, SNTB2,
SOBP, SOCS2, SOCS5, SOCS6, SOCS7, SON, SORBS1, SORCS3, SORL1, SOX1, SOX11, SOX13, SOX6, SOX9, SP4, SPAG9, SPATA2, SPCS3, SPIN1, SPIRE1, SPRED1, SPRY3, SPTBN1, SRF, SRGAP1,
SRRM4, SRSF1, SSH1, SSX2IP, ST18, ST6GALNAC3, STARD8, STAT6, STC1, STK38L, STOX2, STRBP, STRN, STX16, STX6, STX7, SUB1, SULT4A1, SUMO3, SV2C, SWAP70, SYNGAP1, SYPL1, SYT10, SYT11,
SYT14, TAB2, TAB3, TACC2, TAL1, TANC1, TANC2, TAOK1, TBC1D1, TBC1D12, TBC1D14, TBL1XR1, TBX1, TBX18, TBX20, TCF12, TCF4, TDG, TEAD1, TENM1, TENM3, TENT5A, TET2, TET3, TEX261,
TFCP2L1, TGFA, TGFBR1, TGFBR3, TGIF1, THBS1, THBS2, THOC2, TIA1, TIAM2, TIMM8A, TIMP3, TJP1, TLK1, TM9SF3, TMCC1, TMED5, TMED7, TMEM132D, TMEM150C, TMEM161B, TMEM178B, TMEM196, TMEM65, TMF1,
TMOD3, TNIK, TNPO1, TNRC18, TNRC6A, TNRC6B, TNS3, TOGARAM1, TOP1, TOP2B, TP53INP1, TP53INP2, TPRG1, TRIB1, TRIM24, TRIM71, TRIO, TSC22D1, TSC22D2, TSHZ2, TSHZ3, TSPAN12, TSPAN5, TTLL7, TUBGCP5,
TULP4, UBA6, UBE2A, UBE2D2, UBE2E1, UBE2F, UBE2G1, UBE2H, UBE2W, UBN2, UBR1, UBR3, UBR5, UGGT1, UHMK1, UNC45A, UNC79, USF3, USP31, USP38, USP42, USP46, USP47, USP6NL, USP9X,
VANGL1, VCAN, VEZT, VLDLR, VPS13D, VPS35, VPS4B, VSX2, WAC, WASHC4, WEE1, WNK3, WSB1, WWTR1, XRRA1, XYLT1, YWHAG, YWHAZ, ZBED4, ZBTB10, ZBTB20, ZBTB21, ZBTB33, ZBTB34, ZBTB38,
ZBTB49, ZBTB5, ZBTB7A, ZBTB7C, ZC3H12A, ZC3H12C, ZC3H6, ZCCHC2, ZCCHC9, ZDHHC21, ZEB1, ZEB2, ZFAND3, ZFAND4, ZFHX3, ZFHX4, ZFX, ZMAT3, ZMYM1, ZNF148, ZNF207, ZNF366, ZNF462, ZNF469, ZNF507,
ZNF532, ZNF618, ZNF638, ZNF652, ZNF704, ZNF746, ZNF770, ZNF804B, ZNF827, ZNRF2, ZNRF3, ZSWIM5, ZSWIM6
